platelets
Homo sapiens, Enrichr library Tissue Protein Expression from Human Proteome Map

Set type: proteins with high abundance in a cell line or tissue by mass spectrometry
Resource: http://www.humanproteomemap.org/index.php

Genes (301):
AACS, ABHD3, ACIN1, ACTRT1, ADARB2, ADI1, ADO, AFTPH, AHCTF1, AHRR, ANAPC1, ANKRD17, ANP32CP, ANP32D, API5, APIP, ARB2A, ARPIN-AP3S2, ASCC1, AVL9, B4GALNT4, BASP1, BCL2L2-PABPN1, BCR, BIN3,
BIVM-ERCC5, BLOC1S3, BLOC1S5, BORCS7, BRD7, BTF3, C5, CALML5, CAMKK2, CAMTA1, CASP1, CCDC154, CCDC158, CDC16, CDC5L, CDYL2, CHD4, CHPF, CKAP2L, CKMT1A, CKMT1B, CLYBL, CMSS1, CNOT11, COL4A1,
COL4A5, COX17, CPSF1, CRYBG1, CST3, CYSTM1, DCK, DEGS1, DHRS1, DHX15, DLG4, DNAH14, DNAJC8, DRG1, DUSP28, EDF1, EFTUD2, EIF4EBP2, ELF1, ELP1, ELP2, EPHX1, ERCC1, ESPL1, FAM161A,
FBXO3, FBXW8, FDFT1, FEN1, FOXJ3, FRMD8, FTCD, GAA, GAS7, GATAD2A, GGPS1, GNPTAB, GOLGA6L1, GOLGA6L6, GOLIM4, GPRIN3, GPX3, GRIK3, GSDMA, GUCY2D, HAPLN1, HDDC3, HECTD1, HESX1, HIP1,
HMGN1, IBA57, IKBIP, ILF3, INTS11, KCNJ12, KCNJ18, KCNS2, KCTD12, KCTD13, KDM4D, KIAA1217, KMT5B, KYAT3, LAMC3, LARGE2, LOC100132202, LOC645202, LRCH3, LUC7L3, MACROH2A2, MAGEB18, MARCHF5, MGAT5B, MLH3,
MLST8, MPHOSPH8, MRPL23, MRPL28, MRPL44, MRPS16, MRPS23, MRS2, MRTO4, MSH2, MSL1, MTCL2, MYD88, MYO1E, NAA16, NAA25, NAGLU, NCCRP1, NCOA7, NECAP1, NFKB2, NINJ2, NOC2L, NPEPL1, NRP2,
NSD1, NUDT18, NUP210, OARD1, PABPN1, PAF1, PAG1, PAPOLA, PARN, PARP14, PCNA, PCYOX1, PEAK1, PEDS1, PELO, PEX19, PHACTR2, PHEX, PHKA1, PHLDB1, PIH1D1, PIN4, PKP1, PLEKHG4B, PNKP,
PNMA1, PNMA5, POLR2B, POLR2E, POLR3G, PPFIA3, PPP1R2, PPT1, PRCP, PRPF38B, PSPC1, PTEN, PTK7, PTMA, PTPRG, PUS1, PXDNL, PYHIN1, QRICH2, RABAC1, RABGEF1, RAD50, RALYL, RBBP8NL, RBMXL2,
RFT1, RHBDF2, RNASEH2B, RNF7, RORA, RPL22, RPL29, RPL35, RPL35A, RPL37A, RPS15, RPS4Y1, RUSF1, S100A10, S100P, SAE1, SAFB, SAFB2, SDCBP, SDCBP2, SERPINA4, SERPIND1, SET, SF3B1, SH2B1,
SHTN1, SIGIRR, SLC1A5, SLC25A2, SLC40A1, SLITRK1, SMARCC1, SMARCC2, SMARCE1, SMG1, SMG9, SNRPA, SNRPA1, SNRPB2, SNRPG, SPAG11A, SRP14, SRP72, SRP9, SRPK2, SRRT, STK11IP, STX3, SUGP1, SUMF1,
SYNJ1, TACO1, TBC1D19, TCEA3, TCL1A, TDRKH, TENM1, TENM4, TEX2, THNSL2, TIMM22, TIMM23, TIMM23B, TLX2, TMCO5A, TMEM87A, TMF1, TP53BP1, TP53RK, TPR, TPRA1, TRAPPC2, TRIP12, TSC22D2, TTC28,
TTC39C, UBXN7, UNC80, USP25, VASN, WASHC1, WDFY3, WDR3, WDR5, WDR82, XPO5, YIPF4, YJU2, YTHDF1, YTHDF3, ZBTB45, ZDHHC20, ZFPL1, ZFTA, ZNF366, ZNF417, ZNF512, ZNF552, ZNF587, ZNF587B,
ZNF776
